Apoptosis drivers, FerrDb: gene and evidence
Organism: Homo sapiens
Each line gives the evidence, then the gene.

GOBP: positive regulation of apoptotic process [FIS1 promotes Apoptosis; go] -> FIS1
GOBP: positive regulation of apoptotic process [PTRH2 promotes Apoptosis; go] -> PTRH2
GOBP: positive regulation of apoptotic process [PRKRA promotes Apoptosis; go] -> PRKRA
GOBP: positive regulation of apoptotic process [PERP promotes Apoptosis; go] -> PERP
GOBP: positive regulation of apoptotic process [SMPD1 promotes Apoptosis; go] -> SMPD1
GOBP: positive regulation of apoptotic process [NCK2 promotes Apoptosis; go] -> NCK2
GOBP: positive regulation of apoptotic process [LEP promotes Apoptosis; go] -> LEP
GOBP: positive regulation of apoptotic process [PMAIP1 promotes Apoptosis; go] -> PMAIP1
GOBP: positive regulation of apoptotic process [TFAP2B promotes Apoptosis; go] -> TFAP2B
GOBP: positive regulation of apoptotic process [SIAH1 promotes Apoptosis; go] -> SIAH1
GOBP: positive regulation of apoptotic process [PRR7 promotes Apoptosis; go] -> PRR7
GOBP: positive regulation of apoptotic process [CRADD promotes Apoptosis; go] -> CRADD
GOBP: positive regulation of apoptotic process [RAPSN promotes Apoptosis; go] -> RAPSN
GOBP: positive regulation of apoptotic process [PRKDC promotes Apoptosis; go] -> PRKDC
GOBP: positive regulation of apoptotic process [PML promotes Apoptosis; go] -> PML
GOBP: positive regulation of apoptotic process [LGALS2 promotes Apoptosis; go] -> LGALS2
GOBP: positive regulation of apoptotic process [GSDME promotes Apoptosis; go] -> GSDME
GOBP: positive regulation of apoptotic process [MAP3K10 promotes Apoptosis; go] -> MAP3K10
GOBP: positive regulation of apoptotic process [ARHGEF7 promotes Apoptosis; go] -> ARHGEF7
GOBP: positive regulation of apoptotic process [FOSL1 promotes Apoptosis; go] -> FOSL1
GOBP: positive regulation of apoptotic process [GZMA promotes Apoptosis; go] -> GZMA
GOBP: positive regulation of apoptotic process [BAK1 promotes Apoptosis; go] -> BAK1
GOBP: positive regulation of apoptotic process [HTRA2 promotes Apoptosis; go] -> HTRA2
GOBP: positive regulation of apoptotic process [IAPP promotes Apoptosis; go] -> IAPP
GOBP: positive regulation of apoptotic process [HLA-G promotes Apoptosis; go] -> HLA-G
